schizophrenia 15
Homo sapiens, Alliance of Genome Resources disease annotations

A schizophrenia that has material basis in a mutation of the SHANK3 gene on chromosome 22q13.33.

Identifier: DOID:0070091
Synonyms: SCZD15
Parent terms: is a autosomal dominant disease; is a schizophrenia
Evidence codes: IAGP association of genotype and phenotype

Associated genes (1):
- SHANK3 (SH3 and multiple ankyrin repeat domains 3): implicated, IAGP
